# Titi monkey adenovirus ECC-2011 100K

Organism: Homo sapiens
Source: Enrichr library Virus-Host PPI P-HIPSTer 2020
Set type: human proteins that interact, or are predicted to interact, with a virus or viral protein
Resource: http://phipster.org/

Genes (88):
RBMY1E, CPSF6, HNRNPL, SRC, TDRD10, HNRNPA1, SF3B6, SFPQ, STAT3, GRSF1, CDK2, ARHGEF4, SYNCRIP, MAGOH, CELF6, SFN, RBM28, RNPS1, BRCA1, CUL1, RBM39, APP, RBM42, RBM20, ATM,
TRA2A, HNRNPA3, RBM19, SNRPA1, HNRNPF, NUDT21, YWHAQ, VCAM1, HNRNPA2B1, YWHAG, HNRNPM, RBM4, DAZ4, RBMY1D, YWHAH, RBMS1, RBMY1B, DAZ3, RBM18, NONO, RBMY1A1, CSTF2T, YWHAE, SREK1, SSB,
CSNK2A1, NOL8, RBM14, RBM25, SF3B4, NCBP1, RBMS3, NIFK, PFAS, DAZ2, DND1, CPSF7, CELF5, HNRNPH2, GRB2, RBMXL3, PABPC1L2A, STAT1, SRSF1, HNRNPA0, U2AF2, ELAVL1, PTBP2, HNRNPD, PABPC1,
RBM8A, RBM45, YWHAZ, YWHAB, CPEB4, RBM27, NUCLEOLIN, PABPC4L, HNRNPR, SRSF5, SRSF12, RBM10, PUF60
